Organism: Homo sapiens
Source: ChEA3 tissue library, urinary
Content: genes co-expressed with the factor in samples of this tissue

Co-expressed genes (300):
ST3GAL5, ZNF528, RP11-123C21.3, CAPN8, TPST2P1, KARS1P1, DHRS2, MARK3P1, ENTPD3, CTSE, SNRPEP10, FSTL4, DGKH, GPLD1, SMAD6, ZNF75BP, VWA8, TBX3, RP11-123C21.2, SLC2A10, ZNF439, KRTAP5-7, ATOH8, CDIN1, RP11-507K12.1,
UGT1A13P, ANKMY1, SDR42E1, PBX1, ZNF586, SPIDR, AIM2, TMTC2, MICALL2, ZNF354B, FAM174B, ZNF440, BNIP3P26, RP1-95L4.2, ZNF160, SCUBE2, IRS1, LARGE1, USP31, RP11-386M24.5, TSHZ2, MAML3, ENGASE, H6PD, ARID1B,
RP11-124L9.2, RP11-351O1.4, PLEKHM1P1, EMP2, CCSER1, YBX1P7, JMJD7-PLA2G4B, REL, APOL1, SIDT1, RASA4, ANKRD50, WDR74, KRTAP5-9, APOBR, BLCAP, ZNF846, POLR2J2, CYP19A1, ZNF333, OR7A19P, ADAM10, RP11-22B10.3, MAP3K5, MAST4,
CRIPTOP5, PTCH2, NF1, ZNF552, HLA-DQA1, AGO4, SGPL1, ACTR3C, ZNF638, ATP8B1, MST1R, SRCIN1, OMG, BTBD16, EXOC6B, GOLGA7B, ZNF321P, RP11-420A21.1, LMBR1L, ZNF561, EFCAB3, SERINC5, ARFGEF3, RP11-848G14.5, BMP2KL,
LPP, RP11-439E19.6, RREB1, TESC, PLIN4, SORL1, ARHGAP32, DDHD1, HSD17B2, RP11-132J14.3, KIF28P, AC004980.7, TRAPPC12, CENPUP2, SHH, APOL4, TTC6, SPG11, WSCD2, ACOXL, EHBP1L1, GARIN5B, ARHGEF11, PSMD10P1, ADNP,
PYROXD2, USP34, NPAP1, ERVW-1, RP11-295K3.1, BRWD1P3, TBC1D3B, TRERF1, SLC38A2, CDC42EP3P1, AP004289.1, GSTO2, ZNF652, FER1L4, RP11-124L9.1, RP11-556O9.4, RP1-315G1.1, PTK2, RP11-631M21.7, RP11-925D8.1, PLXNB3, CRACR2A, PRKY, RPL18P10, CROT,
RNF213, NOX5, TIGD1, VPS13B, GCSAM, AC006461.2, LONP2, RP11-1023L17.1, FNTA, ZNF292, STK32A, CRTAC1, FAM110C, ZNF671, AC002429.4, LIMD1, ZDHHC20, PTPRS, RP11-216M21.1, RPL37P1, AHR, NIPAL2, MYO18B, GTF2IRD2B, GRHL2,
INTU, PAN3, ARAP2, ZNF880, FRY, NADSYN1, ASH1L, ADAM32, VSIG2, PDE10A, NDUFA8P1, ACP6, SZT2, CTD-2062A1.2, IPO5P1, PTK6, ZNF83, ANKRD13D, FARP2, LRRN3, DMP1, ZNF626, RP11-274B21.1, ATP9A, C3orf52,
PGAP1, BAZ2B, TMEM63A, CFAP47, ZNF320, TRIM17, TANC2, ZNF562, CTD-2024I7.1, FSIP2, ADGB, RP11-351O1.3, MCTP2, ATAD2B, SLC68A2P, RP11-697N18.2, ZNF266, POM121L6P, LSAMP, LCOR, LNPEP, SLX4IP, ST8SIA1, BCAS3, ZNF836,
RP11-255H23.2, GS1-124K5.2, GS1-165B14.2, ZFPM2, GAPDHP42, RPL17P25, FOXA1, ADAMTSL4, APOL2, POU5F2, IQANK1, ZNF558, CDH23, FBXW8, ZKSCAN1, RP1-37M3.8, IFITM10, SLC22A25, ABCA6, TACR2, RP11-974F13.5, HS3ST1, PLB1, ZNF808, SSH3,
HECTD2, INPP4B, CYP3A5, NBAS, DSPP, IKZF2, CHD9, TRAK1, KYNU, RP11-180P8.5, ZMYND8, C1QTNF8, TMEM154, SESTD1, FAM228B, TMC7, TPRXL, SPRED2, SCCPDH, TET2, SPDYE8, B4GALNT2, RP11-332O19.2, MROH1, AAK1,
PRELID1P3, FHAD1, RPS20P31, CAPN9, RP11-74D7.1, CSKMT, MZF1, RWDD4P1, ZNF662, BNIP3P8, BCL9P1, OR5P1P, SPOCD1, KRABD5, SLC1A6, GSDMB, QTGAL, UPK3BL1, SPDYE10, ZNF587B, MEAK7, AC004893.10, FBXO15, MINDY4, DDX18P5

Transcription factor: OSR1 (odd-skipped related transcription factor 1)
